# positive regulation of keratinocyte migration

Organism: Gallus gallus
Source: Gene Ontology annotations
Aspect: biological process
Evidence codes: IEA electronic annotation

Any process that activates or increases the frequency, rate or extent of keratinocyte migration.

Genes annotated directly: involved in, IEA (8):
IQSEC1, MMP9, HBEGF, EPB41L4B, FGF10, MTOR, ARF6, ADAM9

Identifier: GO:0051549
Synonyms: up regulation of keratinocyte migration; up-regulation of keratinocyte migration; upregulation of keratinocyte migration
Parent terms: is a positive regulation of epithelial cell migration; is a regulation of keratinocyte migration
Regulates: positively regulates keratinocyte migration
